Pathway: The activation of arylsulfatases
Species: Rattus norvegicus
Database: Reactome, Enrichment Map gene sets
Identifier: R-RNO-1663150.1
Note: members projected from human orthologs

Genes (10):
- Arsa (arylsulfatase A)
- Arsb (arylsulfatase B)
- Arsg (arylsulfatase G)
- Arsi (arylsulfatase family, member I)
- Arsj (arylsulfatase family, member J)
- Arsk (arylsulfatase family, member K)
- Arsl (arylsulfatase L)
- Sts (steroid sulfatase)
- Sumf1 (sulfatase modifying factor 1)
- Sumf2 (sulfatase modifying factor 2)
